Organism: Candidozyma auris
Source: Gene Ontology annotations
Aspect: molecular function
Evidence codes: IEA electronic annotation

Genes annotated directly (1):
- CJI97_003604: enables, IEA

GO term: L-histidinol-phosphate:2-oxoglutarate transaminase activity
Catalysis of the reaction: L-histidinol-phosphate + 2-oxoglutarate = 3-(imidazol-4-yl)-2-oxopropyl phosphate + L-glutamate.
Identifier: GO:0004400
Synonyms: histidinol-phosphate aminotransferase activity; histidinol-phosphate transaminase activity
Parent terms: is a amino acid transaminase activity
